Number of medications taken 137
Homo sapiens, Enrichr library UK Biobank GWAS v1

Set type: genes mapped to variants associated with a trait
Resource: https://www.ukbiobank.ac.uk/tag/gwas/

Genes (25):
TANK, CLIC1, MAGI3, DNMT3B, NAA25, HLA-DQA1, B3GLCT, NEGR1, OR5B17, ACE, C6orf15, PHB1, YLPM1, MC4R, ABHD17C, HLA-DQB1, RPH3A, RTL9, NLGN1, PGPEP1, UBE2D3, TRAIP, FTO, ATXN2, KCNH2
